Transcription factor: TBX22 (T-box transcription factor 22)
Species: Homo sapiens
Database: ChEA3 tissue library, adipose
Content: genes co-expressed with the factor in samples of this tissue

Co-expressed genes (300):
OR4D9, RP11-497J7.1, TRIM51G, RP11-583F24.4, AC018880.1, OR11H5P, PRYP3, RP5-1046G13.2, HMGB3P19, HMGB1P32, OR1A2, OR4T1P, RP11-509P12.1, RP11-321E2.12, RP11-1082I11.2, OR6C4, PHB1P17, OR2T1, RPL30P10, RP1-172B20.6, ALDH7A1P4, PHB1P16, OR1P1, KRTAP15-1, RP1-305G21.1,
OR5BL1P, OR10G1P, RP11-325K19.3, AC136352.1, OR4A16, OR4K13, RP11-629O19.1, RP11-629P16.1, LA16C-349E11.1, OR10H4, TEX47, RP11-654F3.1, RP5-905H7.7, RP11-747I9.1, CTB-83J4.3, RP11-748H22.2, CARS1P1, OR8A2P, RPL7L1P4, OR8D2, RP11-1137G4.5, RP11-323C15.1, AP000889.2, RP11-419M24.1, RP11-74D3.2,
OR8G1, OR10G6, AP000705.6, RP5-905H7.6, OR4A21P, RP11-30H9.1, MGAT2P1, UBTFL2, BCRP5, RP11-684B2.5, GS1-383H3.6, RP11-72M10.5, NANOGP10, PLA2G12AP2, AC104306.4, RP11-846F4.11, MAS1LP1, OR8J1, RP11-589C21.1, OR8L1P, RP1-62D2.4, RP4-801G22.2, OR4A6P, APOOP3, OR5M5P,
OR4R2P, SLC20A1P2, AC005040.3, KRTAP13-5P, DDX43P2, IFNA7, KB-1562D12.2, FAM27E4, RP11-344N17.11, GS1-388B5.8, FTLP19, DUX4L29, RP11-80F22.16, RP11-366M4.18, RP11-312A15.1, BCAS2P3, CTA-369K23.1, IGKV3D-34, OR5M4P, HMGB1P25, GAPDHP26, AC006548.26, RP11-453D21.1, IGLV11-55, RP11-113D6.3,
KRTAP9-12P, MYCLP1, DEFB108D, RP11-463C8.5, RP11-603B13.1, OR4C7P, LL22NC03-22A12.9, OR2T12, RP11-1109M24.12, OR5A2, RP11-483E23.9, UBE2Q2P8, GU182357.6, VN1R32P, IFNNP, XTBD1P3, OR1D5, BSX, RP11-380D15.2, VENTXP2, RP11-173M1.3, PRYP1, CRIP1P1, RP11-434D2.8, RP11-529I21.2,
RP11-582E3.5, RP11-303G3.10, BNIP3P2, E2F6P3, RP11-10F11.3, GAPDHP49, OR8J3, OR2H4P, DNAJC19P8, OR6C6, MRPL50P1, KRTAP3-4P, RP11-959I15.1, RP11-156J23.1, CCNT2P1, ZNF877P, ELOCP9, KRT125P, OR5AC1, FAM47A, RP11-315O8.1, OR1D4, CTC-360J11.7, RAB11AP2, OR2T11,
RPL34P3, OR7E108P, AC092601.1, RP11-759A9.2, AC011233.2, RP11-154D9.1, RP11-684B20.1, DNAJC19P2, CST13P, RANP2, CA5AP1, RP1-140K8.3, OR8G2P, TAAR1, RP11-373A6.1, RP11-795A2.3, IGKV2-14, OR51V1, OR8B8, RP11-66B24.3, H2AC3P, IGKV3OR22-2, RP11-313I2.5, ISCUP1, IGHVII-51-2,
MTND4P29, RP11-692C24.3, TRIM60P16, OR5W2, RP11-627D16.2, BMP15, OR2T10, RP11-444K7.8, UBE2D3P3, CTD-3187F8.7, RP1-92C4.1, EXOSC3P2, WDR95P, GUSBP12, OR6C3, FAM90A6P, MTND5P40, RP11-413E6.2, RP11-140K17.2, RPS6P12, RPS3AP52, SRSF1P1, FAM231C, RP11-285M22.2, RP11-500M10.1,
OR10G3, TRAJ45, TMEM207, IGLV10-67, KRTAP9-7, CYP4F27P, PAXBP1P1, RP11-776K3.1, DEFB129, RP11-38O23.7, RP11-428G5.6, OR52P2P, RP11-355I22.8, RP11-440L16.1, AC002523.1, RP11-767C4.1, RP13-977E11.1, RP3-380C13.2, OR9G1, OR4C2P, PLCE1P1, RP11-391J13.1, NXPE2P1, KRTAP13-1, RP11-281B1.2,
RP11-349A22.3, OR1E3, OR2H5P, ANKRD36P1, CRYGA, GNG10P1, RP11-143E21.1, MTND2P7, KIR3DL3, RARRES2P7, CTC-661I16.2, OR4K11P, RP4-539M6.18, RP1-20I3.3, OR13Z3P, OR6C65, PHKBP1, OR2AJ1, AKAP4, RP5-998G20.1, TENT5D, OR2AP1, OR4A13P, COX6B1P7, OR5M12P,
BX682235.1, RANP9, HSFY4P, RP5-1128N12.2, RP11-622J9.1, ANKRD26P2, CTB-60E11.11, OR11I1P, RP11-125O5.2, OR4A41P, OR7A3P, RP11-521F1.1, POM121L13P, AC090625.1, CTD-2195M18.2, CFL1P7, RP11-10A14.8, RP3-455E7.1, RP11-294C11.7, OR52M1, AC004866.1, IL17F, WARS2P1, OR4A43P, OR4M1,
HIGD1AP4, RP11-169E6.3, ZYG11AP1, RP11-170L3.5, RP11-480G3.1, KRTAP22-1, TBCAP2, RP11-237P21.1, ZNF646P1, DEFA11P, LELP1, AC016908.1, LPCAT2BP, AC115283.1, H2ACP1, KRTAP6-3, AC098817.5, RP11-665E10.3, ROPN1, RP11-476J6.1, RP11-793H4.1, MTND4LP3, RP11-81B10.2, RP11-272M24.2, RP11-224P11.1
